# STKLD1 (serine/threonine kinase like domain containing 1)

Organism: Homo sapiens
Source: KEA3, prePPI library
Content: binding partners predicted by PrePPI

Interacting proteins (157):
IMPDH2, GSK3A, STAT1, CAMKK1, MAP3K4, GUCY2F, CCND1, RPS6KA4, CDK5R1, PDPK2P, TNNI3K, RET, TRIB3, LCK, CSK, MOS, RARA, FGFR2, CAMK2B, PPP1R27, PRKCZ, NEK10, PLK5, STK32A, PDPK1,
EPHA6, IKBKE, PAK4, DAPK3, PKN3, ABL2, CSNK2A1, CAMK2A, MAPK11, LTK, MAP3K19, PRKAA1, PHKG1, LYN, MAST2, MAP3K5, BMX, MAPKAPK2, PDGFRB, PLK1, NEK6, MAP4K1, GRK2, PSKH2, MARK2,
ERBB2, HCK, AURKC, SRMS, ATM, WNK2, MAP3K10, EPHA10, MAPK15, TSSK2, SYK, NEK9, RPS6KA6, GSK3B, ANKK1, PAK2, PLK3, EPHA8, CCNP, ESR1, ERBB4, LIMK1, PRKD1, BLK, MYLK,
PRKCB, EPHA3, NPAS4, RPS6KL1, ITK, RPS6KB2, EPHA5, MATK, LATS2, PRKAR1B, NTRK1, PHKG2, GRK1, ABL1, BRSK1, PTK2, TNK2, NRK, STK32C, MAP3K11, FES, TTBK1, PSMC3, KIT, MAST1,
TSSK3, ALK, AKT3, MAK, MAP2K7, ROS1, SGK2, SRPK1, DYRK1B, PTK6, MAP3K2, SRC, PNCK, DAPK2, INSRR, STK33, PTK2B, JAK3, PRKCG, MAPK4, KSR1, PRKCQ, LRRK1, CDC42BPG, FGR,
AURKA, EGFR, LIG1, CILK1, TSSK1B, HIPK4, TSSK4, CAMKV, EPHA4, AMHR2, ROCK1, JAK1, STK11, AKT1, SPEG, GRK7, IRAK1, MERTK, PRKCE, RPS6KA2, FYN, NCBP1, CDK2, ERBB3, MUSK,
PRKCA, GRK5, LATS1, MAP3K3, AKT2, PAK1, TNK1
